PMC4478584-elife06907s002.xlsx-LUAD EGFR-Lung Adenocarcinoma - EGFR Non-Silent Vs Non-Silent EGFR
Homo sapiens, Enrichr library Rummagene kinases

Study: PMC4478584
Set type: gene sets mined from supplementary tables of open-access papers
Resource: https://rummagene.com/

Genes (16):
DIPK2B, EXTL1, GCNT1, HLA-DQB1, HLA-DQB2, HR, KIAA0513, LCA5, MAGEH1, MRPL10, PARP3, PROSER3, RASA2, TP53BP2, TPI1, TRIM72
